Organism: Escherichia coli K-12
Source: Gene Ontology annotations
Aspect: biological process
Evidence codes: IBA biological aspect of ancestor; IDA direct assay; IEA electronic annotation; IMP mutant phenotype

Genes annotated directly (8):
- moaA (GTP 3',8'-cyclase): acts upstream of or within, IMP PMID:1090592; IMP PMID:2947896; IMP PMID:6307982 | involved in, IEA; IBA
- moaC (cyclic pyranopterin monophosphate synthase): acts upstream of or within, IMP PMID:25941396 | involved in, IEA
- moaD (molybdopterin synthase sulfur carrier subunit): acts upstream of or within, IMP PMID:2947896 | involved in, IDA PMID:17223713; IDA PMID:18092812; IEA; IBA
- moaE (molybdopterin synthase catalytic subunit): involved in, IDA PMID:18092812; IEA
- mocA (molybdenum cofactor cytidylyltransferase): acts upstream of or within, IMP PMID:19542235
- moeA (molybdopterin molybdotransferase): acts upstream of or within, IDA PMID:12006571; IMP PMID:6307982; IMP PMID:7047497 | involved in, IEA; IBA
- moeB (molybdopterin-synthase adenylyltransferase): acts upstream of or within, IMP PMID:12234097; IMP PMID:2947896 | involved in, IDA PMID:17223713; IEA
- tusA (sulfur transfer protein TusA): acts upstream of or within, IMP PMID:23281480

Genes annotated directly: involved in, IEA (6):
- fdhD (sulfurtransferase for molybdenum cofactor sulfuration)
- moaB (protein MoaB)
- mobA (molybdenum cofactor guanylyltransferase)
- mobB (molybdopterin-guanine dinucleotide biosynthesis adaptor protein)
- mog (molybdopterin adenylyltransferase)
- napA (periplasmic nitrate reductase subunit NapA)

Complexes and other annotated entities (2):
- Molybdopterin synthase complex: involved in, IDA PMID:18092812
- Molybdopterin-synthase adenylyltransferase complex: involved in, IDA PMID:17223713

GO term: Mo-molybdopterin cofactor biosynthetic process
The chemical reactions and pathways resulting in the formation of the Mo-molybdopterin cofactor, essential for the catalytic activity of some enzymes. The cofactor consists of a mononuclear molybdenum (Mo) ion coordinated by one or two molybdopterin ligands.
Identifier: GO:0006777
Synonyms: Mo-molybdopterin cofactor anabolism; Mo-molybdopterin cofactor biosynthesis; Mo-molybdopterin cofactor formation; Mo-molybdopterin cofactor synthesis; Moco biosynthesis; Moco biosynthetic process
Parent terms: is a Mo-molybdopterin cofactor metabolic process; is a molybdopterin cofactor biosynthetic process
Child terms with annotated genes: bis(molybdopterin guanine dinucleotide)molybdenum biosynthetic process (1); Mo(VI)-molybdopterin cytosine dinucleotide biosynthetic process (1)
